Organism: Macaca mulatta
Source: Gene Ontology annotations
Aspect: biological process
Evidence codes: IEA electronic annotation

Genes annotated directly (2):
- MEGF8 (multiple EGF like domains 8): involved in, IEA
- EPHA4 (EPH receptor A4): involved in, IEA

GO term: fasciculation of sensory neuron axon
The collection of sensory neuron axons into a bundle of rods, known as a fascicle.
Identifier: GO:0097155
Parent terms: is a axonal fasciculation
